KOPARIN
Homo sapiens, Probes & Drugs

Targets (9):
- RECQL (RecQ like helicase): biochemical pActivity 5.4
- TDP1 (tyrosyl-DNA phosphodiesterase 1): biochemical pActivity 6.0
- HPGD (15-hydroxyprostaglandin dehydrogenase): biochemical pActivity 5.15
- ALOX15 (arachidonate 15-lipoxygenase): biochemical pActivity 4.9
- FBXO3 (F-box protein 3): biochemical pActivity 4.75
- HSD17B10 (hydroxysteroid 17-beta dehydrogenase 10): biochemical pActivity 4.8
- MAPT (microtubule associated protein tau): biochemical pActivity 4.9
- KDM4E (lysine demethylase 4E): biochemical pActivity 4.95
- ALDH1A1 (aldehyde dehydrogenase 1 family member A1): biochemical pActivity 5.05
